Gene set: Subiculum, ventral part, molecular layer
Species: Mus musculus
Database: Enrichr library Allen Brain Atlas
Set type: genes expressed above or below the brain average in a brain structure
Resource: http://www.brain-map.org/

Up-regulated or higher (301):
Grp, A1cf, Aasdh, Abca8b, Abhd15, Ackr5, Acvr2a, Adcy6, Ak4, Alk, Amdhd1, Ar, Arhgap1, Arhgef26, Arl11, Armc9, Arpc5, Ash1l, Aup1, Axl, B3galt2, Bace2, Bmal2, Btbd3, Btf3l4,
C11ORF97, C12ORF57, C17ORF50, C1ORF116, C1ORF177, C1ql2, C1qtnf7, C3ORF14, C9ORF43, Ca12, Ccdc63, Ccdc85a, Cd68, Cdc37, Cdh20, Cdrt4, Cgref1, Chchd6, Chl1, Chrd, Chrm5, Chrna5, Chst8, Clec4f, Cnih3,
Cobll1, Col23a1, Colgalt1, Cpne2, Cpsf4, Cpsf6, Cpt1c, Crim1, Crnkl1, Csf3r, Cxcr4, Cyb5r1, Dab2ip, Dars1, Dcn, Ddx25, Depdc1b, Dgkg, Diablo, Dio3, Dock4, Dscaml1, Echdc2, Edar, Efhd2,
Egln3, Eif4e3, Entrep2, Eps8l1, Erap1, Ergic1, Extl1, F2rl1, Fam110c, Fancd2, Fancg, Fat4, Fbf1, Fbn2, Fbxl21, Fbxl6, Fem1a, Flad1, FLJ22184, Fosl2, Foxd1, Foxg1, Fras1, Fyco1, Gabra2,
Gabra5, Gata3, Gins3, Glis3, Glrx2, Gmip, Gng2, Gosr1, Gpc4, Gpd2, Gpkow, Gpn1, Gpr101, Gpr161, Gpr176, Grhl1, Grin2a, Guk1, Hand1, Haus8, Hcn1, Hsh2d, Htr1a, Htr3a, Il17b,
Ipo11, Irx6, Itgbl1, Kcnc4, Elk1, Kctd4, Kctd6, Khdrbs3, KIAA1598, Kif23, Kpna3, Ksr1, L3mbtl3, Lag3, Lep, Lhfpl1, Lipn, Lman2l, Lmo7, Loxl2, Lpar3, Lpl, Lrtm1, Lypd1, Macrod2,
Mas1, Mbtd1, Mdp1, Med12, Med24, Mep1a, Mex3a, Mfge8, Mfsd2a, Mios, Mmd2, Mmp16, Mrpl55, Myadm, Ncor1, Neurod6, Nfu1, Nkain2, Nmd3, Npr3, Nrp1, Ntf3, Nudt16l1, Nxnl1, Opn1sw,
Opn4, Id3, Or4d5, P4ha2, Palmd, Parm1, Parp14, Parvg, Pcdh19, Pcdh20, Pcgf1, Pcgf6, Pcsk5, Pde11a, Pdk1, Pfkfb2, Pip5k1b, Plscr3, Ccn3, Plxna2, Podnl1, Pola2, Pole4, Pou2af3, Ppfia2,
Ppp4r3b, Prg2, Prkag2, Prlhr, Pth1r, Ptpdc1, Ptprg, Ptpru, Pxdn, Rab26, Rab8b, Ralgps2, Rap2a, Rchy1, Rfx3, Rgs3, Rpa1, Rph3al, Rpl22, Rps7, Rras2, Rspo2, Rspo3, Rxfp1, Samd7,
Sds, Setd5, Siglecg, Sipa1l3, Siral2, Sirt5, Skap2, Slc13a2, Slc16a5, Slc26a4, Slc2a10, Slc2a9, Slc44a3, Slc4a7, Slc8a1, Slc9a2, Slit3, Smoc2, Snrnp27, Snrnp40, Snx5, Socs2, Sorbs1, Spata2, Spsb2,
Sptlc1, Srsf7, Ssbp2, Ssr3, Sstr1, Sstr4, St14, St3gal1, St6galnac3, St6galnac5, Syt17, Tceal5, Tdo2, Tek, Tex10, Tfr2, Thbs3, Thpo, Thra, Tle3, Tmem100, Tnfaip8l3, Tnpo3, Tnrc6c, Traip,
Trpc4, Trpc5, Trpv6, Tspan33, Tssc4, Tut7, Ubxn2b, Ugt3a1, Uhrf2, Upf1, Ust, Vkorc1l1, Vwa3b, Wdr13, Wdsub1, Xrcc6, Zbtb16, Zc3h14, Zc3h8, Zdhhc6, Zfp277, Zfp580, Zfp593, Zfp90, Zp2,
Zxdc

Down-regulated or lower (300):
Abcc12 Abcc2 Abhd4 Actr5 Acyp2 Adam28 Adhfe1 Agtrap Akap12 Akna Angpt4 Ankfn1 Ankrd34c Ano10 Antkmt Anxa5 Arhgap36 Arhgef10l Arhgef15 Arhgef40 Arrdc5 Aspa Atg5 Atoh1 Atp1b3
Bean1 Best1 Bpgm Bpnt2 C11ORF94 C15ORF26 C16ORF54 C16ORF95 C17ORF89 C20ORF141 C2ORF44 C3ORF67 C4ORF36 C9ORF64 C9ORF69 Ca14 Cacna2d2 Cacng4 Camk2d Ccdc47 Ccl17 Cd14 Cd3g Cdr2 Cebpg
Chodl Cldn12 Col11a2 Col15a1 Col16a1 Col24a1 Cpsf2 Creb3l1 Cst8 Gip Ctnnal1 Cyp27a1 Dck Ddr1 Derl3 Dgat1 Dhrs13 Dkk4 Dock11 Edil3 Egr4 Endog Enpp2 Enpp4 Ephb1
Erg Fa2h Fads6 FAM127A FAM127C Fam149a Fancc Fbxo3 Fermt3 Fgf18 Fgf23 Fhdc1 Fhod3 Foxj1 Fpgs Fxyd4 G6pdx Gatm Gemin6 Gimap1-gimap5 Gipc2 Gjc3 Glb1l Glra1 Glra4
Gmnn Gnb3 Gpr139 Gpr153 Gpr75 Gpx4 Gramd2b Grhl2 Grid2ip Gtf2a1 Gtf2ird1 H1f3 H1f6 Hck Hcn3 Helq Hhatl Hjv Iah1 Immp2l Impdh1 Inpp5a Isyna1 Itfg2 Itgav
Itgax Itgb1 Itpkb Jak3 Kcnj10 Kif13a Klhdc8b Klhl25 Klk6 Kyat1 Lgi3 Lin28b Lingo4 Lipt2 LOC101929327 Lrig3 Lrp2bp Lrrc10 Lrrc10b Lrrc8a Lrrc8c Lss Mab21l1 Mapk12 Mbip
Meox2 Mesd Metrn Minar1 Mkrn3 Mmel1 Mmp27 Mmp7 Mog Mrgprg Mrgprx2 Mrpl19 Msl1 Mag Myh10 Myo10 Myo6 Myom3 Nanos3 Nbeal2 Ndufa6 Nenf Nfatc1 Nfatc2 Ninj2
Nipal4 Nodal Nog Nos2 Nova1 Nrip2 Nt5e Or10a2 Or13a1 Or4k5 Otop3 P2ry1 P2ry14 Pacsin3 Padi2 Pappa Pappa2 Paqr6 Pcdha6 Pcsk6 Pdyn Penk Pgpep1l Phactr4 Pip5kl1
Pla2g6 Plaat1 Plb1 Plbd2 Plcb4 Plcl1 Pld5 Plk3 Plod1 Plp2 Ppm1n Ppp1r3f Ppp4r1 Ppy Prdx5 Prpsap2 Prss57 Psmg2 Pstpip1 Pym1 Rab31 Rasal3 Relb Ret Rnd1
Rnf152 Rrad Sack1e Samd4 Sat1 Scamp1 Scg2 Scn10a Scn4b Scrn2 Sema7a SERPINB1 Sftpc Shroom4 Sigirr Sit1 Sla2 Slc1a7 Slc25a15 Slc25a25 Slc30a10 SLC35E2B Slc38a2 Slc39a14 Slc4a2
Slc7a10 Slc8a3 SLCO1B3 Spata9 Srebf1 Stag2 Steap2 STRA13 Stxbp1 Styxl2 Sufu Sv2c Taok2 Tapbp TAS2R16 Tbx2 Tchp Polk Thnsl1 Tjp3 Tmem41b Tmx3 Tnfrsf14 Tpo Trim21
Ttk Ttc36 Ttf2 Ubr4 Ugt8a Usp6nl Uts2 Vars1 Vasp Vat1 Vav1 Vegfb Vwa5b2 Wdfy4 Zan Zbtb7b Zdhhc22 Zfhx3 Zfp521 Zfp592 Zic5 ZNF205 ZNF804B Zp3 Zscan29
